Organism: Homo sapiens
Source: DSigDB
Evidence: kinase inhibitor profiling, Roche panel

Targets (2):
- CDC7 (cell division cycle 7): Ki 0.316228 nM
- DYRK1A (dual specificity tyrosine phosphorylation regulated kinase 1A): Ki 12.5893 nM

Compound: Kinome_128
